Organism: Rattus norvegicus
Source: Gene Ontology annotations
Aspect: molecular function
Evidence codes: IDA direct assay; IEA electronic annotation

Genes annotated directly (1):
- Ak2 (adenylate kinase 2): contributes to, IDA PMID:19049516 | enables, IEA

Genes annotated directly: enables, IEA (9):
Ak1 Ak3 Ak4 Ak5 Ak7 Ak8 Ak9 Cmpk1 Gm17949

Further genes annotated to more specific terms (26):
Adk Ak6 Clp1 Cmpk2 Dck Dguok Dlgap2 Dtymk ENSRNOG00000062879 Guk1 N4bp2 Nme1 Nme2 Nme3 Nme4 Nme6 Nol9 Nt5c2 Pck1 Pnkp Rab11fip3 Tk1 Tk2 Uck1 Uck2
Uckl1

GO term: nucleobase-containing compound kinase activity
Catalysis of the transfer of a phosphate group, usually from ATP or GTP, to a nucleobase, nucleoside, nucleotide or polynucleotide substrate.
Identifier: GO:0019205
Parent terms: is a kinase activity
Child terms with annotated genes: nucleoside diphosphate kinase activity (16); deoxynucleoside kinase activity (5); nucleoside kinase activity (5); nucleoside triphosphate adenylate kinase activity (2); deoxynucleoside phosphate kinase activity, ATP as phosphate donor (8); nucleoside monophosphate kinase activity (14); nucleoside phosphotransferase activity (1); polynucleotide 5'-hydroxyl-kinase activity (4)
